Organism: Caenorhabditis elegans
Source: WormEnrichr library GO Biological Process GeneRIF
Set type: genes linked to the term through PubMed papers that mention both

Genes (20):
- unc-71 (Disintegrin and metalloproteinase domain-containing protein unc-71)
- max-2 (Serine/threonine-protein kinase max-2;non-specific serine/threonine protein kinase)
- spon-1 (Spondin-1)
- unc-53 (Adapter protein unc-53;Calponin-homology (CH) domain-containing protein)
- unc-6 (Netrin unc-6)
- tbx-2 (T-box protein 2)
- rack-1 (Small ribosomal subunit protein RACK1)
- erm-1 (Moesin/ezrin/radixin homolog 1)
- enu-3.1 (ENhancer of Uncoordination)
- mig-15 (Serine/threonine-protein kinase mig-15)
- egl-5 (Homeobox protein egl-5)
- wve-1 (WH2 domain-containing protein;Wiskott-Aldrich syndrome protein family member)
- tba-1 (Tubulin alpha chain)
- unc-116 (Kinesin heavy chain)
- unc-59 (Septin)
- unc-73 (CRAL-TRIO domain-containing protein;DH domain-containing protein;Rho guanine nucleotide exchange factor 26;Triple functional domain protein)
- abi-1 (SH3 domain-containing protein)
- ham-1 (Stork-head box protein ham-1)
- unc-61 (Septin;Septin-type G domain-containing protein)
- dlk-1 (Mitogen-activated protein kinase kinase kinase dlk-1)

Gene set: motor neuron migration (GO:0097475)
